Disease: hereditary spastic paraplegia 2
Species: Xenopus tropicalis
Database: Alliance of Genome Resources disease annotations
Description: A hereditary spastic paraplegia that has material basis in mutation in the PLP1 gene on chromosome Xq22.2.
Identifier: DOID:0110773
Synonyms: spastic paraplegia 2; spastic paraplegia type 2; SPG2; SPPX2; X-linked spastic paraplegia 2
Parent terms: is a X-linked recessive disease; is a hereditary spastic paraplegia
Evidence codes: IEA electronic annotation

Associated genes (1):
- plp1 (proteolipid protein 1): implicated via orthology, IEA based on PLP1 (Hsa), Plp1 (Mmu)
